Organism: Rattus norvegicus
Source: Gene Ontology annotations
Aspect: molecular function
Evidence codes: IBA biological aspect of ancestor; IEA electronic annotation; IPI physical interaction; ISO sequence orthology; ISS sequence or structural similarity

Genes annotated directly (5):
- Fyn (FYN proto-oncogene, Src family tyrosine kinase): enables, IPI with Cd4 PMID:1372996
- Spg21 (SPG21 abhydrolase domain containing, maspardin): enables, ISS; IBA; ISO
- Plscr1 (phospholipid scramblase 1): enables, ISS; ISO
- Cd22 (CD22 molecule): enables, IBA; ISO
- Il16 (interleukin 16): enables, IEA; ISO

Genes annotated directly: enables, ISO (4):
Plscr4, Lck, Cd74, RT1-Db1

GO term: CD4 receptor binding
Binding to a CD4, a receptor found on the surface of T cells, monocytes and macrophages.
Identifier: GO:0042609
Parent terms: is a signaling receptor binding
